# abnormal igg level

Organism: Mus musculus (genes given as human orthologs)
Source: Harmonizome dataset MPO Gene-Phenotype Associations
Set type: phenotype
Association: gene-phenotype associations from phenotyping studies of knockout mice
Measurement: association by various assays depending on phenotype

deviation from the normal levels of immunoglobulin class G level (Mammalian Phenotype Ontology, MP_0020174)

Genes (324):
H2AX IL13 CD1D FOXP3 FLG TRAF3IP2 POMT1 NEDD4 ITPKB NLRP10 UNC93B1 BATF CIITA ARID3A RGS13 HOXC4 TIRAP IL6 DOCK8 RAG1 LAT LCP2 IGHD MAP4K3 CD86
IL23A TNFRSF9 PDCD1 PTPN22 IFNAR2 BCL10 CCR7 BTLA BANK1 GAP43 INPP5D CXCL9 BTK ATM TNFRSF1A RAG2 JAK3 FPR2 ICOS IL6ST MIR150 ADCY9 NFIL3 EFS FAS
LCK MYO6 TREX1 FCER2 UXS1 SH2D1A RCAN1 IL21R PTPRC LIG4 PRKDC IFNG BHLHE40 CD4 FASLG CHD7 NFE2L2 CARD11 IL10RA FNIP1 CD69 RETNLB CD22 RNF168 CCR1
FCRLA SCARF1 BCL3 IKZF3 LYN TIPE2 SYTL1 TBC1D10C ATF3 IL13RA1 CD274 NFKBIE SIAE SASH3 MSH2 CHRNB2 CCR2 SPIB RNF128 CCR6 NFKB2 FCGR2B GNAI2 CD40LG TNFSF13B
SHARPIN SYK SPPL2A ARHGEF1 TRIP10 TNFRSF21 PRPSAP2 BACH2 RO60 TNFSF15 STAT1 BCL6 LAX1 PDCD1LG2 DUSP4 DOCK2 BLNK PRKD2 CXCR4 PITX3 POU2AF1 DAPP1 LAMA2 IGHM SH3BP2
RASGRP1 POLB RNF8 IL10 CLK1 SPNS2 B3GNT5 CDKN1A ITFG2 NUP98 BMAL1 MTA3 IRF4 GIMAP1-GIMAP5 FCRLB IFT38 BCL2L11 TIMD4 LTB TYROBP SKAP2 HRH4 PRMT8 TLR8 REL
IL5RA JCHAIN RELA VAV1 PRKCB SAMSN1 FLI1 CHRNA7 PSTPIP2 DEF6 SELP NIPAL3 HAX1 MAN2A1 RIF1 NFKBIA RIPK2 PTTG1 IL2RA IL17F NFATC2 CCR4 FCGR1A IL17A PYCARD
CD81 TRADD PKN1 CH25H IKZF1 ZC3H12A HR IL15 MIR155 RASSF5 ESR1 BST1 TNFRSF13C HLA-DQB1 RFX5 PPIA NFKBID MALT1 TNFSF13 CD19 TICAM1 UNG TNFSF10 RSAD2 SNX5
TYK2 IL2 CDH17 MAP4K5 SIGLEC10 CD79B FCER1G LGALS3 IL2RB IGHG1 IL25 SH2D3C GPR132 IL4R IL21 FYN CHRNA4 MTOR SFN SH2B2 TANK CD40 IGLL1 CD36 LAIR1
AICDA DHRS4 NPY1R TLR7 PRKCD RASGRP3 LY86 NHEJ1 LTA GADD45A MYBL1 AVPR1A CD37 CTSS CD84 CEBPB B2M HSD17B11 MAP3K14 FCMR NLRP6 RUVBL2 C1QTNF3 NFATC1 PPARG
TNFRSF13B ATP11C GCNT3 CACNB4 GABPB2 PTGS2 C3AR1 PIK3C2A CXCL10 ITGB3 ITGB2 RC3H1 SPTA1 CD83 CLEC4E RFTN1 VAV2 DLK1 MAVS IL13RA2 CD79A PIK3CD NFKB1 ZEB1 HRH1
MARK2 ZAP70 PIK3AP1 MYSM1 ICOSLG NOS2 TNF HDAC6 CR2 PRKAB1 NOD2 TCIRG1 BIRC3 CCR5 GALNT1 CCL13 AMPD3 IRF1 POLQ ASH1L IRF2 JAK1 NFAT5 MAP3K8 IL2RG
SDC1 CD28 IL4 PTPN6 CYLD CLEC4D DBNL AKAP13 IFNGR1 STAT6 GAPT CD180 PIGR MYD88 KDM8 FCGRT TNIP1 HLA-DOA PVR POU2F2 SEMA4B CABIN1 TRAF5 DLL1

Link: http://www.informatics.jax.org/searches/Phat.cgi?id=MP:0020174
